Organism: Rattus norvegicus
Source: miRDB v6.0
Method: targets predicted by MirTarget, scored from 50 to 100; a score above 80 is most likely real

Predicted targets, score 80 to 90 (91):
- Bcl6 (BCL6, transcription repressor)
- Ubqln2 (ubiquilin 2)
- Hey2 (hes-related family bHLH transcription factor with YRPW motif 2)
- Hnrnpu (heterogeneous nuclear ribonucleoprotein U)
- Ces1d (carboxylesterase 1D)
- Klhl22 (kelch-like family member 22)
- Fign (fidgetin, microtubule severing factor)
- Mbnl3 (muscleblind-like splicing regulator 3)
- Dhx15 (DEAH-box helicase 15)
- Pcdh17 (protocadherin 17)
- Dram2 (DNA damage regulated autophagy modulator 2)
- Il1rapl2 (interleukin 1 receptor accessory protein-like 2)
- Epcam (epithelial cell adhesion molecule)
- Kcnd2 (potassium voltage-gated channel subfamily D member 2)
- Zfp260 (zinc finger protein 260)
- Dll4 (delta like canonical Notch ligand 4)
- Tspan31 (tetraspanin 31)
- Rttn (rotatin)
- Slc1a3 (solute carrier family 1 member 3)
- Bag5 (BAG cochaperone 5)
- Szrd1 (SUZ RNA binding domain containing 1)
- Abhd13 (abhydrolase domain containing 13)
- Elovl4 (ELOVL fatty acid elongase 4)
- Kmt5b (lysine methyltransferase 5B)
- Dab2 (DAB adaptor protein 2)
- Ints6 (integrator complex subunit 6)
- Sycp3 (synaptonemal complex protein 3)
- Crispld1 (cysteine-rich secretory protein LCCL domain containing 1)
- Mcm8 (minichromosome maintenance 8 homologous recombination repair factor)
- Rpgrip1l (Rpgrip1-like)
- Fcho2 (FCH and mu domain containing endocytic adaptor 2)
- Tmem183a (transmembrane protein 183A)
- Eva1a (eva-1 homolog A, regulator of programmed cell death)
- Dnajc19 (DnaJ heat shock protein family (Hsp40) member C19)
- Mmp12 (matrix metallopeptidase 12)
- Ube2v2 (ubiquitin conjugating enzyme E2 V2)
- Mrc1 (mannose receptor, C type 1)
- Rapgef2 (Rap guanine nucleotide exchange factor 2)
- Cd96 (CD96 molecule)
- Sec61g (Sec61 translocon subunit gamma)
- Lin54 (lin-54 DREAM MuvB core complex component)
- Ostf1 (osteoclast stimulating factor 1)
- Ssx2ip (SSX family member 2 interacting protein)
- Rig1 (RNA sensor RIG-1)
- Pex2 (peroxisomal biogenesis factor 2)
- Frs2 (fibroblast growth factor receptor substrate 2)
- Dnajc21 (DnaJ heat shock protein family (Hsp40) member C21)
- Slc10a1 (solute carrier family 10 member 1)
- Hif1a (hypoxia inducible factor 1 subunit alpha)
- Tmem184c (transmembrane protein 184C)
- Cited2 (Cbp/p300 interacting transactivator with ED-rich tail 2)
- Mplkip (M-phase specific PLK1 interacting protein)
- Prkca (protein kinase C, alpha)
- Pla2g4a (phospholipase A2 group 4A)
- Trmt1l (tRNA methyltransferase 1-like)
- Zfp68 (zinc finger protein 68)
- Tle4 (TLE family member 4, transcriptional corepressor)
- Gja1 (gap junction protein, alpha 1)
- Slc7a11 (solute carrier family 7 member 11)
- Tfap2a (transcription factor AP-2 alpha)
- Zfp9 (zinc finger protein 9)
- Nrip1 (nuclear receptor interacting protein 1)
- Cyb561a3 (cytochrome b561 family, member A3)
- Sacm1l (SAC1 like phosphatidylinositide phosphatase)
- Scn9a (sodium voltage-gated channel alpha subunit 9)
- Rbm34 (RNA binding motif protein 34)
- Atxn3 (ataxin 3)
- Gsta6 (glutathione S-transferase alpha 6)
- Prdx3 (peroxiredoxin 3)
- Hesx1 (HESX homeobox 1)
- Stk35 (serine/threonine kinase 35)
- Mlycd (malonyl-CoA decarboxylase)
- Zfand5 (zinc finger AN1-type containing 5)
- Micos13 (mitochondrial contact site and cristae organizing system subunit 13)
- Canx (calnexin)
- Cpt1a (carnitine palmitoyltransferase 1A)
- Eif4e (eukaryotic translation initiation factor 4E)
- Mgst1 (microsomal glutathione S-transferase 1)
- Ube2n (ubiquitin-conjugating enzyme E2N)
- Erh (ERH, mRNA splicing and mitosis factor)
- Ccdc47 (coiled-coil domain containing 47)
- Pom121 (POM121 transmembrane nucleoporin)
- Bcor (BCL6 co-repressor)
- Gpr158 (G protein-coupled receptor 158)
- Naa15 (N(alpha)-acetyltransferase 15, NatA auxiliary subunit)
- Ifit2 (interferon-induced protein with tetratricopeptide repeats 2)
- Usp26 (ubiquitin specific peptidase 26)
- Cyp4v3 (cytochrome P450, family 4, subfamily v, polypeptide 3)
- Lsm14a (LSM14A mRNA processing body assembly factor)
- Afg2a (AAA ATPase AFG2A)
- Pipox (pipecolic acid and sarcosine oxidase)

Predicted targets, score 90 to 100 (49):
- Amotl2 (angiomotin like 2)
- Ankrd40 (ankyrin repeat domain 40)
- Ate1 (arginyltransferase 1)
- Baz1a (bromodomain adjacent to zinc finger domain, 1A)
- Baz1b (bromodomain adjacent to zinc finger domain, 1B)
- Bub1 (BUB1 mitotic checkpoint serine/threonine kinase)
- Cacnb4 (calcium voltage-gated channel auxiliary subunit beta 4)
- Ccdc127 (coiled-coil domain containing 127)
- Chmp1b (charged multivesicular body protein 1B)
- Cnot7 (CCR4-NOT transcription complex, subunit 7)
- Cox6c (cytochrome c oxidase subunit 6C)
- Cpsf6 (cleavage and polyadenylation specific factor 6)
- Crebrf (CREB3 regulatory factor)
- Dbt (dihydrolipoamide branched chain transacylase E2)
- Dnaaf2 (dynein, axonemal, assembly factor 2)
- Dpf2 (double PHD fingers 2)
- Fgg (fibrinogen gamma chain)
- Gpbp1 (GC-rich promoter binding protein 1)
- Grb10 (growth factor receptor bound protein 10)
- Hibch (3-hydroxyisobutyryl-CoA hydrolase)
- Igsf10 (immunoglobulin superfamily, member 10)
- Itga6 (integrin subunit alpha 6)
- Klhl31 (kelch-like family member 31)
- Lrrtm2 (leucine rich repeat transmembrane neuronal 2)
- Nat1 (N-acetyltransferase 1)
- Nexmif (neurite extension and migration factor)
- Nlrp1a (NLR family, pyrin domain containing 1A)
- Pabpc2 (poly(A) binding protein, cytoplasmic 2)
- Pcgf6 (polycomb group ring finger 6)
- Pde3b (phosphodiesterase 3B)
- Phtf2 (putative homeodomain transcription factor 2)
- Pkhd1l1 (PKHD1 like 1)
- Plekha1 (pleckstrin homology domain containing A1)
- Plpp3 (phospholipid phosphatase 3)
- Pnpt1 (polyribonucleotide nucleotidyltransferase 1)
- Ranbp6 (RAN binding protein 6)
- Rbpj (recombination signal binding protein for immunoglobulin kappa J region)
- Rfx7 (regulatory factor X, 7)
- Serinc1 (serine incorporator 1)
- Sfrp2 (secreted frizzled-related protein 2)
- Smim13 (small integral membrane protein 13)
- Tbx22 (T-box transcription factor 22)
- Testin (testin gene)
- Tgap1 (GTPase activating protein testicular GAP1)
- Tmem276 (Transmembrane protein 276)
- Ubl3 (ubiquitin-like 3)
- Usp33 (ubiquitin specific peptidase 33)
- Zc3h6 (zinc finger CCCH type containing 6)
- Zzz3 (zinc finger, ZZ-type containing 3)

Transcript models since retired from RefSeq, score 80 or more (2):
NM_001106909, NM_001107095

microRNA: rno-miR-33-3p
